voltage-gated monoatomic ion channel activity
Dictyostelium discoideum, Gene Ontology annotations

Enables the transmembrane transfer of an ion by a voltage-gated channel. An ion is an atom or group of atoms carrying an electric charge by virtue of having gained or lost one or more electrons. A voltage-gated channel is a channel whose open state is dependent on the voltage across the membrane in which it is embedded.

Identifier: GO:0005244
Synonyms: voltage gated ion channel activity; voltage-dependent ion channel activity
Parent terms: is a monoatomic ion channel activity; is a voltage-gated channel activity
Child terms with annotated genes: voltage-gated monoatomic anion channel activity (3); voltage-gated monoatomic cation channel activity (1)
Aspect: molecular function
Evidence codes: IDA direct assay

Genes annotated directly (1):
- porA (hypothetical protein): enables, IDA PMID:1328220

Further genes annotated to more specific terms (3):
kcnma1 clcE clcF
